Set: HP_CONGENITAL_EXFOLIATIVE_ERYTHRODERMA
Species: Homo sapiens
Database: MSigDB 2026.2.Hs, Human Phenotype Ontology
Description: Congenital exfoliative erythroderma
Exact source: HP:0007381

Members (14):
GTF2H5, DBR1, ERCC2, TARS1, DCLRE1C, RAG2, RAG1, AARS1, SPINK5, ERCC3, MPLKIP, CARS1, GTF2E2, RNF113A
